Organism: Drosophila melanogaster
Source: Alliance of Genome Resources disease annotations
Evidence codes: IEA electronic annotation

Associated genes (1):
- CG10947 (uncharacterized protein): implicated via orthology, IEA based on Camkmt (Mmu)

Disease: hypotonia-cystinuria syndrome
A syndrome that has material basis in homozygous deletion on chromosome 2p21 that disrupts the SLC3A1 and PREPL genes. The deletion ranges in size from 23.8 to 75.5 kb. Itis characterized_by neonatal and infantile hypotonia and failure to thrive, cystinuria type 1 and nephrolithiasis, growth retardation due to growth hormone deficiency, and minor facial dysmorphism.
Identifier: DOID:0060858
Synonyms: cystinuria with mitochondrial disease
Parent terms: is a chromosomal deletion syndrome; is a intellectual disability; is a mitochondrial metabolism disease; is a Muscle Hypotonia; is a Craniofacial Abnormalities; is a cystinuria
